MP_ABNORMAL_COMMON_CAROTID_ARTERY_MORPHOLOGY
Mus musculus, MSigDB 2026.2.Mm, Mammalian Phenotype Ontology

any structural anomaly of the left or right common carotid arteries which extend headward on each side of the anterior neck and deliver oxygenated nutrient filled blood from the heart to the head, neck and brain; the left originates in the arch of the aorta over the heart; the right originates in the brachiocephalic trunk, the largest branch from the arch of the aorta; each common carotid artery divides into an external and an internal carotid artery

Exact source: MP:0012729

Members (13):
- Chd7 (chromodomain helicase DNA binding protein 7)
- P2rx4 (purinergic receptor P2X, ligand-gated ion channel 4)
- Crk (Crk proto-oncogene, adaptor protein)
- Six1 (sine oculis-related homeobox 1)
- Brd2 (bromodomain containing 2)
- Chtop (chromatin target of PRMT1)
- Aldh1a2 (aldehyde dehydrogenase family 1, subfamily A2)
- Mrtfb (myocardin related transcription factor B)
- Pax3 (paired box 3)
- Sema3c (sema domain, immunoglobulin domain (Ig), short basic domain, secreted, (semaphorin) 3C)
- Fbln1 (fibulin 1)
- Pax9 (paired box 9)
- Chrd (chordin)
